Organism: Mus musculus
Source: miEAA, GO Annotations indirect mature

microRNAs (4):
- mmu-miR-329-3p
- mmu-miR-362-3p
- mmu-miR-466i-3p
- mmu-miR-574-5p

microRNA set: type 5 melanocortin receptor binding (GO:0031783)
